Gene set: PMC3766375 F2
Species: Homo sapiens
Database: Enrichr library PFOCR Pathways 2023
Study: PMC3766375
Set type: genes read from a pathway figure of a published paper
Resource: https://pfocr.wikipathways.org/

Genes (9):
FASN, IDH1, SRD5A1, MAL, CYP11A1, ACLY, ME1, HMGCR, CYP17A1
